# Fazio Londe syndrome

Organism: Homo sapiens
Source: Enrichr library Rare Diseases GeneRIF ARCHS4 Predictions
Set type: genes associated with a disease
Resource: https://www.ncbi.nlm.nih.gov/gene/about-generif

Genes (200):
NPTXR, IGSF8, ADGRB2, PSD, HAO1, BRSK1, ABR, CYP2C8, SLC6A17, HSD17B6, IDS, PC, PLEKHB1, SLC22A17, OLFM2, DNAJC6, ARHGEF10L, GDI1, PAQR6, SLC22A1, YWHAG, SORT1, CLSTN3, KCNC1, SLC1A2,
OGDHL, TPPP, NDRG2, SPRYD3, KIF3C, NDRG4, STX1B, DPYS, RASGRF1, SERINC1, ABCA2, PHYHIP, PDZD4, CALM3, C8B, CAMK2A, DNAJB2, OLFM1, VSNL1, SEPTIN5, RP5-1187M17.10, POR, PNMA8B, SCG3, EPB41L1,
RAB3A, HPR, SYNGR1, DYNLL2, QDPR, FBXL16, ETNPPL, SLC25A23, TSPAN7, TOLLIP, PCSK1N, C9, ATP6V0E2, SLC6A1, FAIM2, DLG4, TNPO2, MAPRE3, ABAT, PACSIN1, PREPL, COBL, CPE, RTN1, KLC2,
NCS1, CYP2E1, SNAP91, PPFIA4, DNM1, RAP1GAP, ITIH1, MTURN, APBB1, GNAO1, PLG, MLXIPL, CNTN1, NRXN2, GRIN1, APBA1, TMEM151B, PRKCZ, MAT1A, PPFIA3, ATP2B2, SLC2A2, NGEF, TEF, MAPK8IP1,
GPRC5B, MAPK4, SYT11, CLIP2, SLC8A2, CLIP3, DCTN1, C6, THRA, CYP2C9, PPP2R2C, ADORA1, SCD5, ANGPTL3, ASPNAT, SNAP25, SNCB, ATP9A, APLP1, AGAP3, TUBB4A, PEBP1, C4A, CPLX2, RAB6B,
ATP6V0A1, BSN, CERS1, C8A, MAPK8IP2, B3GAT1, ITIH4, SULT4A1, NCDN, SYP, CPLX1, STXBP1, KCNJ9, MTSS2, HPX, LGI3, RTN3, F11, ALDH4A1, MAP1A, RIMS3, ORM2, CADM3, LYNX1, TMEM59L,
F9, TOM1L2, CADM4, TMEM151A, LMTK3, SERPINC1, SYT7, SCAMP5, ARHGEF4, RUNDC3A, SYT1, PRKAR1B, UNC13A, PAH, NAPB, ADAM11, KCNJ10, KCNQ2, STX1A, CFHR5, AQP4, MBL2, APOC1, YWHAH, CEND1,
KIF1A, HPCAL4, ENO2, SPTAN1, SYN1, EPHX1, ATP1A3, CPB2, GABBR1, SLC12A5, SLC17A7, RUSC2, MAOB, APOC4-APOC2, GAS7, SLC25A18, SPTBN4, APOA5, AGXT, FAM131B, NFASC, HCN2, ORM1, SEZ6L2, NDFIP1
